Organism: Homo sapiens
Source: ChEA3 tissue library, endocrine glands
Content: genes co-expressed with the factor in samples of this tissue

Co-expressed genes (300):
RNF215, KRTAP9-6, RP11-444E17.6, MRPL30, RPL10P1, AC145141.1, DBF4B, PMCHL2, R3HDM4, TFPT, ZNF846, MRPS14, RP1-278E11.3, AIRIM, ZNF669, MED17, ABI1, TPTE2P2, FAM186A, FLJ42102, SOCS5P4, RP11-142L4.3, FTH1P2, HBZ, RP5-972B16.2,
RP11-748H22.1, RP11-577N1.2, ASB9, FGF4, CTD-2576F9.1, CYP3A4, AC138744.2, AP000936.1, RP11-220D10.1, SLC47A2, SAMTOR, AC063976.7, AC018738.2, AC023491.2, OGN, AC107983.4, DBF4, TDRD3, ARHGAP42P4, ZNF585A, RAB26, AC068137.13, CTD-2179L22.1, RPL10AP1, TMEM70,
CES3, HMGN2P7, TDP2, MTSS2, GSPT1, FTH1P12, ASB11, CTC-454I21.3, ZNF233, ZNF543, RDH5, RP11-69H7.2, ECSIT, CSMD2, PRLHR, NACA4P, SNX29P2, DPY19L1P1, LY9, ZCCHC3, RP11-438J1.1, TMEM236, ARL6IP6, CATSPERH, C2CD4A,
ADIPOR1, KIF5C, PA2G4P2, SLC5A10, ERCC1, PNKD, MTND6P22, EPM2A, SS18L1, RHPN2, RNASEH1, ZFPL1, NFKBID, B4GALT3, RP11-557J10.3, ARHGAP4, RPL7AP30, CABYR, GUSBP3, NR1H4, MROH8, RSPH10B, DDX51, RSPH10B2, ELP6,
GAPDHP58, FYB2, RPS26P11, WNT7A, FBLN7, EFCAB3, UBBP1, TTC9C, SOCS5, RP11-25I15.1, PNMA2, NINJ2, MYCBP, FRRS1, ETF1P2, SYNJ2BP-COX16, PPM1A, IMMP1L, ZNF234, SLC25A43, SMOX, RPL7AP8, TMEM135, RP11-214O14.1, RRM1,
GOT1, HOGA1, ZNF596, MEI1, SURF2, RP11-74M13.4, APC, CDC34, PRPF4, STK17A, SPG21, TAFA5, HES2, TAL1, CDR2L, LDLRAD3, GAPDHP70, AP4E1, PDCD11, ZNF470, RP5-827C21.1, CEACAM8, PDZK1IP1, POFUT1, RP11-124L9.1,
SPINK1, POM121L7P, ACKR2, ADPRS, CTD-2245F17.3, MDS2, NSD3, C11orf68, PIAS4, EARS2, RPS20P22, FGF5, MYCBPAP, ALPP, TSLIG3B, ERI1, CHTF8, NCAM1, ZNF100, MTCO1P25, MAGI2, RP11-644F5.10, CDPF1, HEXIM1, BOD1L1,
ADAM29, RNF111, NUDCD2, ZKSCAN5, RASSF9, ABRAXAS1, SETDB2, POLH, KIAA1191, ESCO1, AC110926.4, HMGN2P17, RP11-613M10.8, FAM133B, RPL23P11, CACNB3, PRR23C, RUNDC1, MAST1, OMD, MRPL54, TMSB15B, RP5-864K19.6, NAPA, DELEC1,
RP11-507M3.1, PELP1, FSAF1, KLC2, KDM5B, HBE1, FIS1, NUDT1, UMPS, BCO2, RFX4, ALAS2, NEO1, GTPBP10, EIF3M, ABCE1, DYNLRB1, PRR5, RPS4XP22, C1D, SLC25A24, TMEM205, INHBE, FPGT, RPS19BP1,
AB019441.29, AP1M1, EXOSC8, P2RY6, IL12RB2, KAT14, GCLM, HSPB9, CTSV, TOR1AIP1, TTI2, NME1, MAGEC1, ZNF224, ZNF646, EGFL8, STYX, RP3-449O17.1, SLC35E4, HYKK, ETNK2, AHRR, COQ5, SRSF12, AC083899.1,
SETD2, GPR155, VAT1, DEMA1, CRIPAK, FAXC, GAPDHP1, ZFP42, CDKN2D, TMEM78, RAB38, MAGEB10, TOP3A, RP11-51O6.1, LRRC37A5P, C9orf85, MEST, TSPAN31, CNPPD1, ZNF615, NCCRP1, MTND2P29, RAB40C, TUBB4AP1, CA2,
MKRN1, GALNT6, C9orf78, SLC16A4, GKAP1, C3orf86P, TTC23, ZFPM2, RUBCN, BTBD8, FAM217B, ARPIN, PLK3, ABCB10, MROH7-TTC4, HBD, EEF1A1P13, OTUD4, SAV1, AC159540.14, NIPSNAP2, MGME1, RNF20, CHST9, MTND5P8

Transcription factor: ZNF343 (zinc finger protein 343)
